Compounds and their targets, DGIdb
Organism: Homo sapiens
Each line gives the genes, then the name.

ERBB3 (TTD) -> Drug 2849330
ERBB3 (TTD) -> ELISIDEPSIN
ERBB3 (TTD) -> ANTI-ERBB3 MONOCLONAL ANTIBODY REGN1400
ERBB3 (TTD) -> AMG888/U3-1287
ERBB3 (TTD) -> ANTI-ERBB3 MONOCLONAL ANTIBODY CDX-3379
ERBB3 (TTD); NRG1 (CIViC) -> ANTI-HER3 MONOCLONAL ANTIBODY GSK2849330
ERBB3 (antibody, inhibitor; CIViC, ChEMBL, MyCancerGenome, TTD); EGFR (antibody, inhibitor; ChEMBL, MyCancerGenome, TTD); EGFL7 (inhibitor; ChEMBL, TTD) -> DULIGOTUZUMAB
ERBB3 (antibody, inhibitor; ChEMBL, ClearityFoundationClinicalTrial, MyCancerGenome, TTD) -> MM-121
ERBB3 (antibody, inhibitor; ChEMBL, GuideToPharmacology, MyCancerGenome, TdgClinicalTrial); ERBB2 (antibody, inhibitor; ChEMBL, GuideToPharmacology, MyCancerGenome, TTD, TdgClinicalTrial) -> MM-111
ERBB3 (antibody, inhibitor; ChEMBL, GuideToPharmacology, TTD) -> ELGEMTUMAB
ERBB3 (antibody, inhibitor; ChEMBL, MyCancerGenome, TALC, TTD); NRG1 (CIViC); EGFR (inhibitor; TALC) -> PATRITUMAB
ERBB3 (antibody; MyCancerGenome); EGFR (inhibitor; TALC); NRG1 (CIViC) -> ANTI-ERBB3 MONOCLONAL ANTIBODY AV-203
ERBB3 (binder; CIViC, ChEMBL); TOP1 (inhibitor; ChEMBL) -> PATRITUMAB DERUXTECAN
ERBB3 (inhibitor; ChEMBL) -> AMG-888
ERBB3 (inhibitor; ChEMBL, TTD) -> CDX-3379
ERBB3 (inhibitor; ChEMBL, TTD) -> AV-203
ERBB3 (inhibitor; ChEMBL, TTD) -> LUMRETUZUMAB
ERBB3 (inhibitor; GuideToPharmacology) -> TX2-121-1
ERBB4 (GuideToPharmacology) -> NEUREGULIN-3
ERBB4 (GuideToPharmacology) -> NEUREGULIN-4
ERBB4 (GuideToPharmacology); EGFR (GuideToPharmacology) -> BETACELLULIN
ERBB4 (GuideToPharmacology); ERBB3 (GuideToPharmacology) -> NEUREGULIN-2
ERBB4 (GuideToPharmacology); ERBB3 (GuideToPharmacology) -> NEUREGULIN-1
ERBB4 (inhibitor; ChEMBL); EGFR (inhibitor; ChEMBL); ERBB2 (inhibitor; ChEMBL) -> AFATINIB DIMALEATE
ERG (DTC) -> N-ACETYLASPARTIC ACID
ERN1 (TTD) -> 879325-11-8
ERN1 (TTD) -> US9040714, 7
ERN1 (TTD) -> AC1LE05K
ERN1 (TTD) -> T8361
ERN1 (TTD) -> US8614253, 29-19
ERN1 (TTD) -> US8614253, 32-4
ERN1 (TTD) -> US9241942, 32-12
ERN1 (TTD) -> US8614253, 29-1
ERN1 (TTD) -> BB 0223767
ERN1 (TTD) -> US8614253, 32-5
ERN1 (TTD) -> US9040714, 155
ERN1 (inhibitor; GuideToPharmacology) -> COMPOUND 34 [PMID: 24749861]
ERVK-10 (inhibitor; ChEMBL) -> BMS-955176
ERVK-20 (inhibitor; ChEMBL) -> AD-159
ERVK-20 (inhibitor; ChEMBL) -> F105
